Structure: adult fruitless aSP-b (female) neuron
Species: Drosophila melanogaster
Database: Alliance of Genome Resources curated wild-type expression
Description: Adult female fruitless neuron that develops from neuroblast SMPad2 (Ito et al., 2013; Yu et al., 2013). There are approximately 10 of these cells per hemisphere, with their somas in the pars intercerebralis (Lee et al., 2000; Cachero et al., 2010).
Identifier: FBbt:00110451
Synonyms: adult female fruitless aSP1 neuron; female aSP-b neuron; female fru-aSP1 neuron
Parent terms: is a adult fruitless aSP-b neuron; part of female organism

Genes expressed here (1):
- fru (fruitless): (adult stage, in situ reporter) PMID:20832311
